Organism: Homo sapiens
Source: miEAA, NPInter mature

microRNAs (16):
hsa-miR-103a-2-5p, hsa-miR-139-3p, hsa-miR-147b-3p, hsa-miR-185-3p, hsa-miR-205-5p, hsa-miR-210-3p, hsa-miR-212-5p, hsa-miR-24-2-5p, hsa-miR-323a-3p, hsa-miR-362-5p, hsa-miR-363-3p, hsa-miR-424-5p, hsa-miR-4306, hsa-miR-4315, hsa-miR-4644, hsa-miR-612

microRNA set: PGAM5
